Transcription factor: Ascl1 (achaete-scute family bHLH transcription factor 1) (part 2 of 3)
Species: Mus musculus
Database: TFLink, small- and large-scale evidence

Targets, continued:
Gm10406, Gm10549, Gm10642, Gm10643, Gm10644, Gm10699, Gm10715, Gm10717, Gm10718, Gm10719, Gm10720, Gm10722, Gm10778, Gm10837, Gm10961, Gm11042, Gm11168, Gm11175, Gm1123, Gm11733, Gm11992, Gm13889, Gm14137, Gm14180, Gm14403,
Gm15446, Gm16181, Gm17349, Gm19426, Gm20390, Gm20431, Gm20441, Gm20449, Gm20458, Gm20517, Gm20518, Gm20521, Gm20661, Gm20695, Gm20696, Gm20715, Gm21738, Gm21974, Gm21985, Gm21992, Gm2237, Gm2381, Gm266, Gm26920, Gm26938,
Gm26965, Gm27021, Gm27029, Gm28036, Gm28042, Gm28043, Gm28044, Gm28051, Gm28539, Gm28557, Gm28778, Gm29394, Gm29427, Gm29609, Gm2a, Gm3164, Gm3248, Gm3336, Gm3411, Gm3625, Gm3646, Gm37240, Gm3739, Gm37988, Gm42688,
Gm42791, Gm42906, Gm42957, Gm43302, Gm43552, Gm43720, Gm43738, Gm44503, Gm4491, Gm4791, Gm49486, Gm5089, Gm5113, Gm5134, Gm5148, Gm527, Gm5444, Gm5447, Gm5464, Gm5468, Gm5475, Gm5617, Gm6133, Gm6658, Gm7008,
Gm7324, Gm8108, Gm8113, Gm8237, Gm826, Gm973, Gm9776, Gm9821, Gm9922, Gm9925, Gm9945, Gm9958, Gm9978, Gm9996, Gmds, Gmeb2, Gmfb, Gmfg, Gmnn, Gmppa, Gmppb, Gmpr, Gmpr2, Gmps, Gna11,
Gna12, Gna14, Gnai2, Gnal, Gnaq, Gnas, Gnat3, Gnaz, Gnb1, Gnb1l, Gnb2, Gnb3, Gnb4, Gne, Gng10, Gng12, Gng14, Gng2, Gng4, Gng7, Gngt2, Gnl1, Gnl3, Gnmt, Gnpat,
Gnpda1, Gnpda2, Gnpnat1, Gns, Golga1, Golga2, Golga4, Golga5, Golga7, Golgb1, Golm2, Golph3l, Golt1a, Golt1b, Gon7, Gorasp1, Gorasp2, Gosr1, Got1, Got2, Gp1bb, Gpaa1, Gpalpp1, Gpam, Gpank1,
Gpat3, Gpatch2l, Gpatch3, Gpatch4, Gpatch8, Gpbp1, Gpbp1l1, Gpc2, Gpc5, Gpcpd1, Gpd1, Gpd1l, Gpd2, Gper1, Gphn, Gphr, Gpi1, Gpld1, Gpm6a, Gpm6b, Gpn3, Gpr107, Gpr12, Gpr137, Gpr137c,
Gpr139, Gpr146, Gpr153, Gpr155, Gpr158, Gpr162, Gpr165, Gpr17, Gpr179, Gpr180, Gpr19, Gpr20, Gpr3, Gpr35, Gpr37l1, Gpr4, Gpr45, Gpr6, Gpr61, Gpr62, Gpr63, Gpr75, Gpr83, Gpr85, Gpr88,
Gprasp3, Gprc5c, Gprin1, Gprin3, Gpsm1, Gpsm2, Gpt2, Gpx1, Gpx2, Gpx4, Gpx7, Gpx8, Gramd1a, Gramd1b, Gramd2a, Gramd2b, Gramd4, Grb10, Grb14, Grb2, Grb7, Grcc10, Greb1, Grem2, Grep1,
Grhl2, Grhl3, Gria4, Grid2ip, Grik2, Grik3, Grik5, Grin1, Grin2a, Grin2b, Grin2c, Grin3a, Grina, Grip1, Grip2, Gripap1, Grk2, Grk3, Grk4, Grk5, Grk6, Grm2, Grm3, Grm8, Grn,
Grp, Grpel2, Grpr, Grsf1, Grtp1, Gsdma, Gsdma2, Gsdmd, Gsdme, Gse1, Gsk3a, Gsk3b, Gskip, Gsn, Gspt1, Gspt2, Gsr, Gss, Gsta5, Gstcd, Gstm1, Gstm4, Gstm5, Gstm7, Gsto1,
Gsto2, Gstp1, Gstt3, Gstz1, Gsx1, Gtf2a1, Gtf2a2, Gtf2b, Gtf2e1, Gtf2e2, Gtf2f1, Gtf2h1, Gtf2h2, Gtf2h5, Gtf2i, Gtf2ird2, Gtf3c1, Gtf3c2, Gtf3c3, Gtf3c5, Gtf3c6, Gtpbp1, Gtpbp10, Gtpbp2, Gtpbp3,
Gtpbp8, Gtse1, Gucd1, Gucy1a2, Gucy1b1, Guf1, Guk1, Gulo, Gulp1, Gusb, Gxylt2, Gyg1, Gypa, Gys1, Gzf1, Gzmk, H1f1, H1f3, H1f4, H2-Aa, H2ac10, H2ac11, H2ac12, H2ac13, H2ac18,
H2ac20, H2ac21, H2ac22, H2ac23, H2ac25, H2ac4, H2ac6, H2ac7, H2ac8, H2aj, H2ax, H2az1, H2az2, H2bc12, H2bc18, H2bc21, H2bc22, H2bc27, H2bc3, H2bc4, H2bc7, H2bc9, H3-3a, H3c1, H3c2,
H4c1, H60b, H6pd, Habp4, Hacd1, Hacd2, Hace1, Hacl1, Hadha, Hadhb, Hagh, Haghl, Hand1, Hap1, Hapln1, Hapln4, Harbi1, Hars1, Hars2, Hat1, Haus1, Haus2, Haus3, Haus5, Haus6,
Haus8, Hbegf, Hbp1, Hc, Hcfc1, Hcfc1r1, Hcfc2, Hcn3, Hcn4, Hcrtr1, Hdac1, Hdac10, Hdac11, Hdac4, Hdac5, Hdac6, Hdac7, Hdac9, Hdc, Hddc3, Hdgf, Hdhd2, Hdhd3, Hdlbp, Heatr1,
Heatr3, Heatr5a, Heatr5b, Heatr6, Heatr9, Heca, Hectd1, Hectd2, Hectd3, Hectd4, Hecw2, Helb, Hells, Helq, Helt, Hemk2, Hepacam2, Herc3, Herc4, Herpud1, Herpud2, Hes1, Hes5, Hes6, Hexa,
Hexd, Hexim1, Hexim2, Hey2, Heyl, Hfe, Hfm1, Hgf, Hgh1, Hgs, Hgsnat, Hhatl, Hhex, Hibadh, Hic2, Hid1, Hif1a, Hif1an, Hif3a, Hikeshi, Hilpda, Hinfp, Hint1, Hint2, Hint3,
Hip1, Hipk2, Hipk3, Hipk4, Hira, Hirip3, Hist1h2ap, Hivep1, Hivep2, Hivep3, Hjurp, Hjv, Hlcs, Hlf, Hmbox1, Hmcn1, Hmcn2, Hmg20a, Hmg20b, Hmga1, Hmga2, Hmgb1, Hmgb3, Hmgcl, Hmgcll1,
Hmgcr, Hmgcs1, Hmgn1, Hmgn2, Hmgxb4, Hmox1, Hmox2, Hmx1, Hmx3, Hnf4a, Hnrnpa0, Hnrnpa1, Hnrnpa2b1, Hnrnpa3, Hnrnpab, Hnrnpc, Hnrnpdl, Hnrnpf, Hnrnph1, Hnrnph3, Hnrnpk, Hnrnpl, Hnrnpll, Hnrnpm, Hnrnpr,
Hnrnpu, Hnrnpul1, Hoatz, Hoga1, Homer1, Homer2, Homez, Hook1, Hook2, Hoxa1, Hoxa3, Hoxa4, Hoxa5, Hoxa7, Hpcal1, Hpf1, Hpgd, Hpn, Hps1, Hps3, Hps4, Hps5, Hrc, Hrh1, Hrh3,
Hrk, Hrob, Hs1bp3, Hs2st1, Hs3st1, Hs3st3b1, Hs3st5, Hs6st1, Hs6st2, Hsbp1, Hscb, Hsd11b1, Hsd17b10, Hsd17b12, Hsd17b14, Hsd17b2, Hsd17b4, Hsd17b7, Hsd3b7, Hsdl2, Hsf1, Hsf2, Hsf2bp, Hsp90aa1, Hsp90ab1,
Hsp90b1, Hspa12a, Hspa12b, Hspa14, Hspa2, Hspa4, Hspa5, Hspa8, Hspa9, Hspb2, Hspb3, Hspb6, Hspb8, Hspbap1, Hspbp1, Hspd1, Hspe1, Hspg2, Hsph1, Htatsf1, Htr1b, Htr1d, Htr2b, Htr3a, Htr4,
Htra1, Htra2, Htra3, Hus1, Huwe1, Hvcn1, Hyal1, Hyal2, Hyal3, Hycc1, Hycc2, Hyi, Hyls1, Hyou1, Iah1, Iapp, Iars1, Iba57, Ibtk, Ica1, Ice1, Icmt, Id1, Id2, Id3,
Ide, Idh1, Idh3a, Idh3g, Idi1, Idnk, Ier2, Ier3ip1, Ier5, Ier5l, Iffo1, Iffo2, Ifi27, Ifi30, Ifi44l, Ifit2, Ifitm1, Ifitm2, Ifitm3, Ifitm7, Ifnar1, Ifnar2, Ifngr1, Ifrd1, Ifrd2,
Ift122, Ift140, Ift172, Ift20, Ift22, Ift38, Ift46, Ift54, Ift56, Ift57, Ift70b, Iftap, Igbp1, Igbp1b, Igf1, Igf2bp1, Igf2bp2, Igf2r, Igfals, Igfbp2, Igfbp3, Igfbp4, Igfbp5, Igkv2-112, Igkv2-137,
Igkv3-12, Igkv3-4, Igkv3-7, Igkv7-33, Igkv8-28, Igkv8-30, Iglon5, Igsf1, Igsf10, Igsf11, Igsf21, Igsf23, Igsf3, Igsf8, Igsf9, Igsf9b, Ik, Ikbkg, Ikzf2, Ikzf3, Ikzf5, Il10ra, Il10rb, Il11ra1, Il12a,
Il15ra, Il16, Il17b, Il17c, Il17rd, Il1r1, Il1rap, Il20rb, Il22ra2, Il25, Il27ra, Il2ra, Il33, Il34, Il3ra, Il4i1, Il4ra, Il6, Il6ra, Il6st, Ildr2, Ilf2, Ilf3, Ilk, Ilkap,
Ilrun, Immp1l, Immp2l, Imp3, Imp4, Impa2, Impact, Impdh1, Impdh2, Ina, Inafm2, Inava, Incenp, Inf2, Ing1, Ing2, Ing3, Ing4, Ing5, Inha, Inhbb, Inip, Inka1, Inka2, Ino80,
Ino80b, Ino80c, Ino80d, Ino80e, Inpp1, Inpp4a, Inpp4b, Inpp5a, Inpp5b, Inpp5e, Inpp5f, Inpp5k, Inppl1, Ins2, Insc, Insig1, Insig2, Insl6, Insm2, Insr, Insrr, Ints1, Ints10, Ints11, Ints12,
Ints14, Ints3, Ints4, Ints5, Ints6, Ints7, Ints8, Ints9, Intu, Invs, Ip6k2, Ip6k3, Ipmk, Ipo4, Ipo5, Ipo7, Ipo8, Ipo9, Ipp, Ippk, Iqcb1, Iqcc, Iqce, Iqcg, Iqch,
Iqck, Iqgap1, Iqgap2, Iqgap3, Iqsec1, Iqsec2, Iqub, Irag1, Irak1, Irak2, Irak4, Ireb2, Irf1, Irf2, Irf2bp1, Irf2bp2, Irf2bpl, Irf3, Irf5, Irf6, Irf8, Irf9, Irgq, Irs1, Irx1,
Irx2, Irx3, Irx5, Irx6, Isca1, Iscu, Isg20, Isg20l2, Isl1, Islr, Ism1, Ism2, Isoc1, Ist1, Isy1, Isyna1, Itch, Itfg1, Itfg2, Itga1, Itga2b, Itga3, Itga4, Itga6, Itga8,
Itgal, Itgb1, Itgb1bp1, Itgb2l, Itgb3, Itgb3bp, Itgb5, Itgb8, Itgbl1, Itih3, Itm2b, Itpa, Itpk1, Itpkb, Itpkc, Itpr1, Itpr2, Itprid2, Itprip, Itpripl1, Itsn1, Itsn2, Ivd, Izumo1, Izumo1r,
Izumo4, Jade1, Jade3, Jag1, Jak1, Jak2, Jak3, Jakmip1, Jakmip2, Jam2, Jam3, Jarid2, Jazf1, Jcad, Jmjd1c, Jmjd4, Jmjd6, Jmjd7, Jmjd8, Josd1, Josd2, Jph1, Jph4, Jpt2, Jsrp1,
Jtb, Junb, Jup, Kalrn, Kank1, Kank2, Kank4, Kansl1, Kansl1l, Kansl2, Kat2a, Kat2b, Kat5, Kat6a, Kat6b, Kat7, Kat8, Katnal1, Katnb1, Katnip, Kazald1, Kbtbd12, Kbtbd2, Kbtbd3, Kbtbd4,
Kbtbd6, Kbtbd7, Kbtbd8, Kcna2, Kcnab1, Kcnab2, Kcnab3, Kcnb1, Kcnc1, Kcnc2, Kcnc3, Kcnc4, Kcnd2, Kcnd3, Kcne5, Kcnf1, Kcng1, Kcng2, Kcng4, Kcnh2, Kcnh6, Kcnh8, Kcnip2, Kcnip3, Kcnip4,
Kcnj10, Kcnj12, Kcnj16, Kcnj2, Kcnj4, Kcnj5, Kcnj8, Kcnj9, Kcnk12, Kcnk13, Kcnk2, Kcnma1, Kcnmb1, Kcnn1, Kcnn2, Kcnn3, Kcnq1, Kcnq3, Kcns1, Kcnt1, Kcnu1, Kcp, Kctd10, Kctd12, Kctd13,
Kctd15, Kctd17, Kctd18, Kctd19, Kctd2, Kctd20, Kctd21, Kctd3, Kctd4, Kctd5, Kctd6, Kctd7, Kctd8, Kdelr1, Kdelr2, Kdg4, Kdm1a, Kdm1b, Kdm2b, Kdm3b, Kdm4a, Kdm4b, Kdm4c, Kdm4d, Kdm5a,
Kdm5c, Kdm6a, Kdm7a, Kdsr, Keap1, Khdc4, Khdrbs1, Khdrbs2, Khk, Khnyn, Khsrp, Kiaa0100, Kiaa0895, Kiaa1522, Kidins220, Kif11, Kif12, Kif13a, Kif13b, Kif14, Kif15, Kif16b, Kif18a, Kif18b, Kif19a,
Kif1a, Kif1b, Kif20a, Kif20b, Kif21a, Kif21b, Kif22, Kif23, Kif24, Kif26a, Kif2c, Kif3a, Kif3b, Kif3c, Kif5b, Kif5c, Kif6, Kif7, Kif9, Kifap3, Kifbp, Kifc2, Kifc3, Kifc5b, Kin,
Kirrel2, Kirrel3, Kiss1, Kiss1r, Kit, Kitl, Kiz, Kl, Klc1, Klc2, Klc3, Klc4, Klf10, Klf11, Klf13, Klf14, Klf16, Klf2, Klf3, Klf4, Klf7, Klf9, Klhdc10, Klhdc2, Klhdc3,
Klhdc4, Klhdc7a, Klhdc8a, Klhdc8b, Klhdc9, Klhl10, Klhl11, Klhl12, Klhl13, Klhl15, Klhl17, Klhl18, Klhl2, Klhl20, Klhl21, Klhl22, Klhl23, Klhl24, Klhl25, Klhl28, Klhl3, Klhl32, Klhl34, Klhl35, Klhl36,
Klhl40, Klhl5, Klhl8, Klk1, Klk11, Klrb1a, Kmt2a, Kmt2b, Kmt2e, Kmt5a, Kmt5b, Kmt5c, Kndc1, Knl1, Knop1, Knstrn, Kntc1, Kpna1, Kpna3, Kpna6, Kpnb1, Kptn, Krcc1, Kremen1, Kremen2,
Kri1, Krit1, Krr1, Krt13, Krt39, Krt6a, Krt73, Krt77, Krt81, Krtap10-21, Krtap10-22, Krtap10-23, Krtap10-25, Krtap10-26, Krtap10-27, Krtap10-29, Krtap10-31, Krtap12-20, Krtap15-1, Krtap16-3, Krtap3-2, Krtap9-20, Krtap9-21, Krtap9-3, Krtcap2,
Krtcap3, Ksr1, Ksr2, Ktn1, Kxd1, Ky, Kyat1, Kyat3, L2hgdh, L3hypdh, L3mbtl1, L3mbtl2, L3mbtl4, Lalba, Lama1, Lama2, Lamb2, Lamb3, Lamc1, Lamc2, Lamc3, Lamp1, Lamp2, Lamp5, Lamtor1,
Lamtor2, Lamtor3, Lamtor4, Lancl1, Lao1, Lap3, Laptm4a, Laptm4b, Large1, Large2, Larp1, Larp1b, Larp4, Larp4b, Larp7, Lars1, Lars2, Las1l, Lasp1, Lat2, Lats2, Layn, Lbh, Lbhd1, Lbr,
Lca5, Lca5l, Lclat1, Lcmt1, Lcmt2, Lcn5, Lcn9, Lcorl, Lcp2, Lctl, Ldaf1, Ldah, Ldb1, Ldhb, Ldlr, Ldlrad3, Ldlrap1, Lect2, Lef1, Lemd1, Lemd2, Leng9, Leo1, Lep, Letm1,
Letm2, Letmd1, Lfng, Lgals1, Lgals12, Lgals3, Lgals7, Lgals8, Lgalsl, Lgi4, Lgr4, Lgr6, Lhcgr, Lhfpl3, Lhfpl6, Lhfpl7, Lhx2, Lhx3, Lhx4, Lhx6, Lhx9, Lias, Liat1, Lif, Lig3,
Lig4, Lima1, Limch1, Limd2, Lime1, Limk1, Limk2, Lims1, Lims2, Lin28a, Lin37, Lin52, Lin54, Lin7a, Lin7b, Lin9, Lingo1, Lingo3, Lins1, Lipa, Lipg, Lipt1, Litaf, Lix1, Lix1l,
Llgl1, Llgl2, Llph, Lman1, Lman2, Lman2l, Lmbr1, Lmbr1l, Lmbrd1, Lmbrd2, Lmcd1, Lmln, Lmna, Lmnb1, Lmnb2, Lmo1, Lmo2, Lmo3, Lmo4, Lmo7, Lmod1, Lmod2, Lmtk2, Lmtk3, Lnpep,
Lnpk, Lnx1, Lnx2, Lonp1, Lonrf1, Lpar1, Lpar6, Lpcat1, Lpcat3, Lpcat4, Lpin1, Lpin2, Lpin3, Lpl, Lpo, Lpp, Lratd1, Lrba, Lrch1, Lrch3, Lrfn2, Lrfn4, Lrfn5, Lrguk, Lrif1,
Lrig1, Lrig2, Lrig3, Lrp1, Lrp10, Lrp11, Lrp12, Lrp2, Lrp2bp, Lrp3, Lrp5, Lrp6, Lrp8, Lrpap1, Lrpprc, Lrr1, Lrrc10b, Lrrc14, Lrrc14b, Lrrc17, Lrrc18, Lrrc23, Lrrc24, Lrrc26, Lrrc27,
Lrrc36, Lrrc38, Lrrc4, Lrrc40, Lrrc41, Lrrc45, Lrrc46, Lrrc47, Lrrc49, Lrrc4b, Lrrc4c, Lrrc51, Lrrc52, Lrrc57, Lrrc58, Lrrc59, Lrrc7, Lrrc71, Lrrc73, Lrrc74b, Lrrc75a, Lrrc8a, Lrrc8b, Lrrc8c, Lrrc8d,
Lrrc9, Lrrcc1, Lrrfip1, Lrrfip2, Lrriq1, Lrriq3, Lrrk1, Lrrk2, Lrrn1, Lrrn3, Lrrn4cl, Lrrtm1, Lrrtm2, Lrrtm3, Lrrtm4, Lrsam1, Lrtm1, Lrtm2, Lrwd1, Lsamp, Lsg1, Lsm1, Lsm10, Lsm11, Lsm12,
Lsm14a, Lsm14b, Lsm2, Lsm3, Lsm4, Lsm5, Lsm6, Lsm8, Lsmem1, Lsp1, Lsr, Lss, Lta4h, Ltbp1, Ltbp2, Ltbp4, Ltbr, Ltn1, LTO1, Luc7l, Luc7l2, Lurap1l, Luzp1, Lxn, Ly6e,
Ly6h, Lyar, Lypd1, Lypd6, Lypd8l, Lypla1, Lypla2, Lyplal1, Lyrm2, Lyrm4, Lyrm7, Lyrm9, Lysmd1, Lysmd3, Lyst, Lyzl4, Lztfl1, Lztr1, Lzts1, Lzts2, Lzts3, M6pr, Mab21l3, Macf1, Macrod1,
Macrod2, Macroh2a1, Mad1l1, Mad2l1, Mad2l1bp, Mad2l2, Madd, Maea, Maf, Maf1, Mafa, Mafb, Maff, Mafk, Mageb3, Maged2, Mageh1, Magi1, Magi2, Magi3, Magoh, Magohb, Magt1, Mak16, Malt1,
Mamdc4, Maml1, Maml3, Mamld1, Mamstr, Man1b1, Man1c1, Man2b2, Man2c1, Manba, Manea, Maneal, Manf, Mansc4, Map1a, Map1lc3a, Map1lc3b, Map2, Map2k1, Map2k2, Map2k3, Map2k4, Map2k5, Map2k6, Map2k7,
Map3k1, Map3k10, Map3k12, Map3k14, Map3k15, Map3k2, Map3k3, Map3k4, Map3k5, Map3k6, Map3k7, Map3k8, Map4, Map4k1, Map4k4, Map4k5, Map6, Map6d1, Map7d2, Map9, Mapda, Mapk1, Mapk10, Mapk12, Mapk13,
Mapk15, Mapk1ip1l, Mapk3, Mapk4, Mapk6, Mapk7, Mapk8, Mapk8ip3, Mapk9, Mapkap1, Mapkapk2, Mapkbp1, Mapre1, Mapre2, Mapre3, Marchf1, Marchf10, Marchf2, Marchf3, Marchf4, Marchf5, Marchf8, Marchf9, Marcks, Marf1,
Mark1, Mark2, Mark3, Mars1, Mars2, Marveld3, Maskbp3, Masp1, Mast1, Mast2, Mast3, Mast4, Mastl, Mat2a, Mat2b, Matcap1, Matk, Matr3, Mau2, Mavs, Max, Mb, Mbd2, Mbd3, Mbd4,
Mbd5, Mbd6, Mblac1, Mblac2, Mbnl1, Mbnl2, Mboat1, Mboat2, Mboat7, Mbp, Mbtd1, Mbtps1, Mc3r, Mc4r, Mc5r, Mcam, Mcat, Mcc, Mccc1, Mccc2, Mcee, Mcf2l, Mcfd2, Mchr1, Mcidas,
Mcl1, Mcm10, Mcm2, Mcm3ap, Mcm4, Mcm6, Mcm7, Mcmbp, Mcoln1, Mcph1, Mcrs1, Mctp1, Mctp2, Mcts2, Mcub, Mdc1, Mdfic, Mdga1, Mdga2, Mdh1, Mdm2, Mdm4, Mdp1, Me2, Me3,
Mea1, Meaf6, Mecp2, Mecr, Med1, Med12l, Med13, Med13l, Med17, Med18, Med19, Med20, Med21, Med22, Med25, Med26, Med27, Med29, Med31, Med4, Med6, Med7, Med8, Med9, Mef2a,
Mef2b, Mef2d, Megf10, Megf11, Megf6, Megf8, Megf9, Mei1, Mei4, Meig1, Meis1, Meis2, Meis3, Meltf, Men1, Mepce, Mertk, Mesd, Mest, Met, Metap1, Metap1d, Metap2, Metrnl, Mettl1,
Mettl13, Mettl15, Mettl16, Mettl17, Mettl18, Mettl21a, Mettl21e, Mettl22, Mettl23, Mettl25, Mettl25b, Mettl26, Mettl28, Mettl3, Mettl4, Mettl5, Mettl8, Mettl9, Mex3b, Mfap1a, Mfap1b, Mfap3, Mfap3l, Mfap4, Mff,
Mfge8, Mfhas1, Mfn1, Mfng, Mfsd1, Mfsd11, Mfsd12, Mfsd2a, Mfsd6, Mfsd6l, Mga, Mgat1, Mgat2, Mgat4a, Mgat4b, Mgat4c, Mgat5b, Mgme1, Mgp, Mgst1, Mia2, Mia3, Mib1, Mib2, Mical1,
Mical2, Mical3, Micall1, Micall2, Micos10, Micos13, Micu1, Micu2, Mid1, Mid1ip1, Mid2, Mideas, Midn, Mief1, Mien1, Mier1, Mier3, Mif, Mif4gd, Miga2, Milr1, Mims1, Mims2, Mindy1, Mindy2,
Mindy4, Mink1, Mipep, Mis18a, Misfa, Misp3, Mitd1, Mix23, Mixl1, Mkks, Mkln1, Mknk1, Mknk2, Mkrn1, Mkrn3, Mks1, Mlc1, Mlec, Mlf1, Mlf2, Mlh3, Mllt10, Mllt11, Mllt3, Mlph,
Mlst8, Mlx, Mlxip, Mlxipl, Mlycd, Mmaa, Mmab, Mmadhc, Mmd, Mmd2, Mmgt2, Mmp15, Mmp16, Mmp23, Mmp28, Mmp9, Mms19, Mms22l, Mmut, Mnat1, Mnd1, Mnmip1, Mns1, Mnt, Mob1a,
Mob1b, Mob2, Mob3a, Mob3b, Mob3c, Mob4, Mobp, Mocs1, Mogat1, Mon1a, Mon1b, Mon2, Morc2a, Morc3, Morc4, Morf4l2, Morn1, Morn2, Morn4, Morn5, Mospd1, Mospd2, Mospd3, Mov10, Moxd1,
Mpc2, Mpdu1, Mpdz, Mphosph10, Mphosph6, Mphosph9, Mplkip, Mpnd, Mpp2, Mpp3, Mpp7, Mpped1, Mpped2, Mprip, Mpst, Mpv17, Mpv17l, Mpv17l2, Mpzl1, Mpzl3, Mras, Mrc2, Mreg, Mrfap1, Mrgbp,
Mrgpre, Mri1, Mrln, Mrm1, Mrm2, Mrnip, Mro, Mroh1, Mroh7, Mrpl1, Mrpl10, Mrpl11, Mrpl12, Mrpl13, Mrpl14, Mrpl15, Mrpl16, Mrpl17, Mrpl18, Mrpl19, Mrpl2, Mrpl20, Mrpl21, Mrpl24, Mrpl27,
Mrpl30, Mrpl33, Mrpl34, Mrpl35, Mrpl36, Mrpl37, Mrpl39, Mrpl4, Mrpl40, Mrpl41, Mrpl42, Mrpl43, Mrpl44, Mrpl45, Mrpl47, Mrpl49, Mrpl50, Mrpl51, Mrpl52, Mrpl53, Mrpl55, Mrpl57, Mrpl58, Mrpl9, Mrps10,
Mrps12, Mrps14, Mrps15, Mrps16, Mrps17, Mrps18a, Mrps18c, Mrps2, Mrps22, Mrps23, Mrps24, Mrps26, Mrps27, Mrps28, Mrps31, Mrps33, Mrps5, Mrps6, Mrps7, Mrps9, Mrtfa, Mrtfb, Mrto4, Ms4a6b, Msantd1,
Msantd2, Msantd3, Msc, Msh3, Msh5, Msh6, Msi2, Msl1, Msl2, Msln, Msmo1, Mst1, Mst1r, Msto1, Mt-Cyb, Mt1, Mt2, Mta3, Mtap, Mtarc2, Mtbp, Mtch1, Mtch2, Mtcl1, Mtcl2,
Mtco2, Mtcp1, Mterf2, Mterf3, Mterf4, Mtf1, Mtf2, Mtfmt, Mtfr1, Mtfr1l, Mtg1, Mtg2, Mthfd1, Mthfd1l, Mthfd2l, Mthfr, Mthfs, Mthfsd, Mtif2, Mtif3, Mtln, Mtm1, Mtmr1, Mtmr10, Mtmr11,
Mtmr12, Mtmr14, Mtmr2, Mtmr4, Mtmr6, Mtmr7, Mtmr9, Mtnap1, Mtnd1, Mtnd5, Mtnr1a, Mto1, Mtpap, Mtpn, Mtres1, Mtrex, Mtrf1l, Mtss1, Mtss2, Mttp, Mturn, Mtus1, Mtus2, Mtx1, Mtx2,
Mtx3, Muc15, Muc4, Mucl1, Mul1, Mus81, Mustn1, Mutyh, Mvb12a, Mvb12b, Mvd, Mvk, Mx1, Mx2, Mxd1, Mxd3, Mxd4, Mxi1, Mxra8, Myadm, Myadml2, Myb, Mybbp1a, Mybl2, Mybpc1,
Mybphl, Myc, Mycbp, Mycbp2, Mycl, Mycn, Myd88, Myef2, Myg1, Myh10, Myh11, Myh14, Myh3, Myh8, Myh9, Myl12a, Myl2, Myl4, Myl6b, Myl9, Mylk, Mylk3, Mymx, Mynn, Myo10,
Myo15a, Myo18a, Myo18b, Myo1a, Myo1b, Myo1c, Myo1h, Myo5b, Myo6, Myo7a, Myo9a, Myo9b, Myog, Myom2, Myorg, Mypop, Myrip, Mysm1, Myt1, Myt1l, Mzf1, Mzt1, Mzt2, N4bp2, N4bp2l1,
N4bp2l2, Naa10, Naa12, Naa15, Naa16, Naa30, Naa35, Naa38, Naa40, Naa50, Naa60, Naa80, Naaa, Naaladl1, Nab1, Nab2, Nabp1, Nabp2, Naca, Nacad, Nacc2, Nadk, Nadk2, Nadsyn1, Naf1,
Naga, Nagk, Naglu, Nagpa, Nalcn, Nampt, Nanos1, Nanp, Nans, Nap1l1, Nap1l2, Nap1l3, Nap1l4, Nap1l5, Napa, Napb, Napg, Naprt, Narf, Nars1, Nars2, Nasp, Nat10, Nat8f1, Nat8f4,
Nat8l, Nat9, Natd1, Nav1, Nav2, Nav3, Naxd, Naxe, Nbdy, Nbea, Nbeal1, Nbeal2, Nbn, Nbr1, Ncald, Ncam1, Ncan, Ncapd2, Ncapg2, Ncaph, Ncbp1, Ncbp2, Ncbp2as2, Ncbp3, Nceh1,
Ncf2, Ncf4, Nck1, Nck2, Nckap1, Nckap5, Nckap5l, Nckipsd, Ncln, Ncoa2, Ncoa4, Ncoa5, Ncoa6, Ncoa7, Ncor2, Ncstn, Ndc1, Nde1, Ndel1, Ndfip1, Ndfip2, Ndnf, Ndor1, Ndp, Ndrg1,
Ndrg3, Ndst2, Ndst4, Ndufa1, Ndufa10, Ndufa11, Ndufa12, Ndufa13, Ndufa2, Ndufa3, Ndufa5, Ndufa6, Ndufa8, Ndufab1, Ndufaf3, Ndufaf4, Ndufaf5, Ndufaf6, Ndufaf7, Ndufaf8, Ndufb10, Ndufb2, Ndufb3, Ndufb4, Ndufb5,
Ndufb6, Ndufb7, Ndufb8, Ndufb9, Ndufc1, Ndufs2, Ndufs3, Ndufs4, Ndufs5, Ndufs6, Ndufs7, Ndufs8, Ndufv1, Ndufv2, Ndufv3, Necab1, Necab2, Necap2, Nectin1, Nectin2, Nedd4, Nedd4l, Nedd8, Nefh, Nefm,
Negr1, Neil1, Neil2, Neil3, Nek1, Nek11, Nek2, Nek3, Nek4, Nek8, Nek9, Nelfa, Nelfb, Nelfcd, Nell2, Nemp1, Nemp2, Nenf, Nes, Net1, Neto1, Neu1, Neu3, Neu4, Neurl1a,
Neurl2, Neurod1, Neurod4, Neurog1, Nexn, Nfam1, Nfasc, Nfat5, Nfatc2ip, Nfatc4, Nfe2l1, Nfe2l2, Nfia, Nfib, Nfic, Nfil3, Nfix, Nfkb1, Nfkb2, Nfkbib, Nfkbid, Nfkbie, Nfkbil1, Nfkbiz, Nfrkb,
Nfs1, Nfu1, Nfx1, Nfxl1, Nfya, Nfyb, Nfyc, Ngdn, Ngef, Nhej1, Nherf2, Nhlh2, Nhlrc1, Nhlrc2, Nhsl1, Niban2, Niban3, Nicol1, Nid2, Nif3l1, Nifk, Nim1k, Nin, Ninj1, Ninj2,
Ninl, Nip7, Nipa2, Nipal1, Nipal2, Nipal3, Nipbl, Nipsnap1, Nipsnap3a, Nisch, Nit1, Nit2, Nkain1, Nkain3, Nkain4, Nkapl, Nkiras1, Nkiras2, Nktr, Nkx2-2, Nle1, Nlgn1, Nlgn2, Nlgn3, Nlk,
Nlrc3, Nlrx1, Nmbr, Nme1, Nme2, Nme3, Nme6, Nme7, Nmral1, Nmt1, Nmt2, Nnat, Nnt, Noa1, Noazfp, Nob1, Noc2l, Noc3l, Noct, Nol10, Nol3, Nol4, Nol4l, Nol6, Nol8,
Nol9, Nolc1, Nom1, Nomo1, Nono, Nop10, Nop14, Nop16, Nop2, Nop56, Nop58, Nopchap1, Nos1, Nos1ap, Nos2, Notch1, Notum, Nova1, Nova2, Nox4, Noxo1, Npas2, Npas4, Npat, Npc1,
Npcd, Npdc1, Npepl1, Npepps, Npff, Nphp3, Nphp4, Nphs1, Npl, Npm1, Nppa, Npr1, Npr2, Nprl2, Nprl3, Npsr1, Nptn, Npy2r, Nqo1, Nqo2, Nr0b2, Nr1d1, Nr1d2, Nr1h3, Nr1i2,
Nr2c1, Nr2c2, Nr2c2ap, Nr2e3, Nr2f1, Nr2f6, Nr3c2, Nr4a2, Nr4a3, Nr5a1, Nr5a2, Nr6a1, Nrarp, Nras, Nrbp1, Nrbp2, Nrdc, Nrep, Nrf1, Nrg1, Nrg2, Nrg3, Nrg4, Nrip1, Nrip2,
Nrm, Nrn1l, Nrp2, Nrsn1, Nrtn, Nrxn1, Nrxn2, Nrxn3, Nsa2, Nsd2, Nsd3, Nsf, Nsfl1c, Nsg1, Nsg2, Nsmaf, Nsmce1, Nsmce2, Nsmce3, Nsmce4a, Nsmf, Nsrp1, Nsun2, Nsun3, Nsun4,
Nsun6, Nsun7, Nt5c, Nt5c1a, Nt5c2, Nt5c3, Nt5c3b, Nt5dc3, Nt5m, Ntan1, Ntaq1, Nthl1, Ntm, Ntmt1, Ntn3, Ntng2, Ntrk2, Nuak1, Nuak2, Nub1, Nubp2, Nubpl, Nucleolin, Nudc, Nudcd1,
Nudcd3, Nudt1, Nudt12, Nudt14, Nudt16, Nudt18, Nudt19, Nudt2, Nudt22, Nudt3, Nudt5, Nudt6, Nudt8, Nudt9, Nuf2, Nufip1, Nufip2, Nuggc, Numa1, Numb, Numbl, Nup107, Nup133, Nup153, Nup188,
Nup205, Nup210, Nup35, Nup42, Nup43, Nup50, Nup54, Nup58, Nup85, Nup88, Nup93, Nupr1, Nus1, Nusap1, Nutf2, Nvl, Nwd1, Nxf1, Nxn, Nxpe2, Nxpe3, Nxph1, Nxt1, Nxt2, Nyap1,
Nyap2, Nynrin, Oacyl, Oaf, Oard1, Oas1d, Oas1h, Oasl1, Oasl2, Oat, Oaz1, Oaz2, Obi1, Obsl1, Oc90, Ocel1, Ociad1, Odad1, Odad2, Odad3, Odad4, Odc1, Odf2, Odf2l, Odr4,
Ogdh, Ogdhl, Ogfod1, Ogfod2, Ogfrl1, Ogg1, Ogn, Oip5, Ola1, Olfm3, Olfml2a, Olfml2b, Olig1, Oma1, Omd, Omg, Onecut2, Opa1, Opalin, Opcml, Ophn1, Opn1sw, Opn3, Oprm1, Optc,
Optn, Or10ad1, Or10ak8, Or2a56, Or2t43, Or2t47, Or2y1f, Or51g1, Or52a24, Or52n4, Or5d37, Or6b3, Or6z6, Or8b1, Or8b8, Orai1, Orai2, Orai3, Orc1, Orc4, Orc5, Orc6, Orm2, Orm3, Ormdl1,
Ormdl2, Os9, Osbp, Osbp2, Osbpl10, Osbpl11, Osbpl1a, Osbpl2, Osbpl3, Osbpl5, Osbpl6, Osbpl7, Osbpl8, Osbpl9, Oser1, Osgep, Osgepl1, Osgin2, Osr2, Ost4, Ostc, Ostf1, Ostm1, Otoa, Otop2,
Otos, Otub1, Otub2, Otud1, Otud3, Otud4, Otud5, Otud7a, Otud7b, Otulin, Otulinl, Otx1, Ovca2, Ovgp1, Ovol3, Oxa1l, Oxct1, Oxnad1, Oxr1, Oxsm, Oxsr1, P2rx1, P2rx2, P2rx3, P2rx4,
P2rx6, P2rx7, P2ry12, P2ry14, P2ry2, P3h1, P3h2, P4ha1, P4ha2, P4htm, Pa2g4, Pabir1, Pabir2, Pabpc1, Pabpc1l, Pabpc4, Pabpc4l, Pabpc5, Pabpn1, Pabpn1l, Pacc1, Pacrg, Pacrgl, Pacs1, Pacs2,
Pacsin1, Pacsin2, Pacsin3, Padi4, Paf1, Pafah1b2, Pafah1b3, Pafah2, Pag1, Pagr1a, Pagr1b, Paics, Paip1, Paip2, Pak1ip1, Pak3, Pak4, Pak5, Pak6, Pakap, Palb2, Palld, Palm, Palmd, Pals1,
Pals2, Pam, Pamr1, Pan3, Pank1, Pank2, Pank3, Pank4, Panx1, Papola, Papolg, Pappa2, Paqr3, Paqr6, Paqr9, Pard3, Pard3b, Pard6a, Pard6b, Parg, Park7, Parl, Parm1, Parp11, Parp12,
Parp2, Parp3, Parp4, Parp6, Parp8, Parva, Parvb, Pask, Pate2, Patj, Patl1, Patz1, Pax5, Pax6, Pax7, Pax9, Paxbp1, Paxip1, Paxx, Pbk, Pbld1, Pbld2, Pbrm1, Pbx1, Pbx3,
Pbx4, Pbxip1, Pcbd1, Pcbd2, Pcbp1, Pcbp2, Pcbp3, Pcbp4, Pcca, Pccb, Pcdh1, Pcdh11x, Pcdh15, Pcdh17, Pcdh18, Pcdh19, Pcdh7, Pcdh8, Pcdh9, Pcdha3, Pcdha4, Pcdhb1, Pcdhb11, Pcdhgc3, Pcdhgc4,
Pced1a, Pcf11, Pcgf1, Pcgf2, Pcgf3, Pcgf5, Pcid2, Pcif1, Pck2, Pclo, Pcm1, Pcmt1, Pcmtd1, Pcmtd2, Pcna, Pcnp, Pcnx1, Pcnx2, Pcnx3, Pcnx4, Pcolce, Pcp2, Pcp4, Pcsk1n, Pcsk2,
Pcsk4, Pcsk5, Pcx, Pcyox1, Pcyox1l, Pcyt1a, Pcyt1b, Pcyt2, Pdap1, Pdcd10, Pdcd2, Pdcd2l, Pdcd4, Pdcd5, Pdcd6, Pdcd6ip, Pdcd7, Pdcl3, Pde10a, Pde1a, Pde1b, Pde1c, Pde3b, Pde4b, Pde4c,
Pde4d, Pde4dip, Pde5a, Pde7a, Pde7b, Pde8a, Pde8b, Pde9a, Pdf, Pdgfa, Pdgfb, Pdgfc, Pdgfd, Pdgfra, Pdhb, Pdhx, Pdia3, Pdia4, Pdia5, Pdik1l, Pdk1, Pdk2, Pdk3, Pdlim2, Pdlim3,
Pdlim4, Pdlim5, Pdlim7, Pdp1, Pdpk1, Pdpn, Pdrg1, Pds5a, Pds5b, Pdss2, Pdxdc1, Pdxk, Pdxp, Pdzd11, Pdzd2, Pdzd4, Pdzd7, Pdzrn3, Peak1, Pebp1, Pecam1, Pecr, Peds1, Pef1, Peg12,
Peg3, Peli1, Peli2, Pelo, Pelp1, Pemt, Pepd, Pepf, Per1, Per2, Per3, Perp, Pes1, Pet100, Pex1, Pex10, Pex11a, Pex11b, Pex11g, Pex12, Pex13, Pex16, Pex19, Pex3, Pex5,
Pex5l, Pex6, Pfas, Pfdn1, Pfdn2, Pfdn4, Pfdn5, Pfkfb1, Pfkfb2, Pfkfb3, Pfkfb4, Pfkl, Pfkm, Pfkp, Pfn2, Pfn4, Pgam1, Pgam2, Pgam5, Pgap1, Pgap2, Pgap3, Pgap4, Pgbd1, Pgbd5,
Pgf, Pgghg, Pgk1, Pgls, Pgm1, Pgm2l1, Pgp, Pgpep1, Pgpep1l, Pgrmc2, Pgs1, Phactr1, Phactr2, Phactr3, Phactr4, Phax, Phb1, Phb2, Phc2, Pheta1, Pheta2, Phf1, Phf10, Phf12, Phf13,
Phf14, Phf19, Phf20, Phf20l1, Phf21a, Phf23, Phf24, Phf3, Phf5a, Phf7, Phgdh, Phip, Phka1, Phka2, Phkb, Phkg1, Phkg2, Phlda1, Phlda3, Phldb1, Phldb2, Phlpp1, Phlpp2, Phospho1, Phospho2,
Phox2a, Phpt1, Phrf1, Phtf2, Phyhd1, Phyhip, Phyhipl, Phykpl, Pi16, Pi4k2a, Pi4ka, Pi4kb, Pias1, Pias2, Pias3, Pias4, Pibf1, Picalm, Pick1, Pid1, Pidd1, Pierce2, Piezo1, Pif1, Pigc,
Pigg, Pigk, Pigl, Pigm, Pigo, Pigp, Pigq, Pigs, Pigu, Pigw, Pigx, Pigyl, Pigz, Pih1d1, Pik3ap1, Pik3c2a, Pik3c3, Pik3ca, Pik3cb, Pik3cd, Pik3ip1, Pik3r1, Pik3r2, Pik3r3, Pik3r4,
Pik3r5, Pikfyve, Pim2, Pimreg, Pin1, Pink1, Pinlyp, Pinx1, Pip4k2a, Pip4k2b, Pip4k2c, Pip4p1, Pip5k1a, Pip5k1b, Pip5k1c, Pip5kl1, Pipox, Pisd, Pitpna, Pitpnc1, Pitpnm1, Pitpnm2, Pitpnm3, Pitrm1, Pitx3,
Piwil1, Pja2, Pjvk, Pkd1, Pkd1l1, Pkd1l3, Pkd2, Pkd2l1, Pkd2l2, Pkdcc, Pkhd1, Pkia, Pkib, Pkig, Pkmyt1, Pkn1, Pkn2, Pkn3, Pknox1, Pknox2, Pkp2, Pkp4, Pla1a, Pla2g15, Pla2g2c,
Pla2g2d, Pla2g3, Pla2g5, Pla2g6, Pla2g7, Plaat3, Plag1, Plagl2, Plat, Plbd1, Plcb1, Plcb2, Plcb4, Plcd1, Plcd4, Plcg1, Plch1, Plch2, Plcl1, Plcl2, Plcxd1, Plcxd2, Plcxd3, Pld1, Pld2,
Pld3, Pld4, Plec, Plekha1, Plekha2, Plekha4, Plekha6, Plekha7, Plekha8, Plekhb1, Plekhb2, Plekhd1, Plekhf1, Plekhf2, Plekhg1, Plekhg2, Plekhg5, Plekhh1, Plekhh2, Plekhh3, Plekhm1, Plekhm2, Plekhm3, Plekho2, Plgrkt,
Plin2, Plin3, Plin5, Plk1, Plk2, Plk3, Plk4, Plk5, Pllp, Plod2, Plod3, Plpbp, Plpp1, Plpp2, Plpp3, Plpp4, Plpp5, Plpp6, Plpp7, Plppr2, Plppr3, Plppr5, Plrg1, Pls1, Pls3,
Plscr2, Pltp, Plxdc2, Plxna2, Plxna3, Plxna4, Plxnb1, Plxnb2, Plxnb3, Plxnc1, Plxnd1, Pm20d1, Pm20d2, Pmepa1, Pmm1, Pmm2, Pmp22, Pmpca, Pms1, Pms2, Pmvk, Pnck, Pnisr, Pnkd, Pnkp,
Pnma1, Pnma8a, Pnma8b, Pnn, Pno1, Pnoc, Pnpla2, Pnpla3, Pnpla7, Pnpla8, Pnpo, Pnpt1, Pnrc1, Pnrc2, Poc1a, Poc1b, Poc5, Podn, Podxl, Podxl2, Pofut1, Pofut2, Pofut4, Pogk, Poglut1,
Poglut2, Pola2, Polb, Pold1, Pold2, Pold3, Poldip2, Poldip3, Pole, Pole3, Pole4, Polg, Polg2, Polh, Poli, Polk, Polm, Poln, Polq, Polr1b, Polr1c, Polr1d, Polr1e, Polr1f, Polr1h,
Polr1has, Polr2a, Polr2b, Polr2e, Polr2f, Polr2g, Polr2h, Polr2i, Polr2j, Polr2k, Polr2l, Polr2m, Polr3a, Polr3b, Polr3c, Polr3d, Polr3e, Polr3f, Polr3g, Polr3gl, Polr3h, Polr3k, Polrmt, Pom121, Pomc,
Pomgnt1, Pomgnt2, Pomp, Pomt1, Pomt2, Pon2, Pop4, Pop7, Popdc2, Por, Porcn, Pot1a, Pot1b, Pou2f1, Pou2f2, Pou3f1, Pou3f2, Pou4f1, Pou4f3, Pou6f1, Pou6f2, Ppa2, Ppan, Ppard, Ppargc1a,
Ppargc1b, Ppat, Ppcdc, Ppcs, Ppdpf, Ppef2, Ppfia1, Ppfia2, Ppfia3, Ppfia4, Ppfibp1, Ppfibp2, Pphln1, Ppia, Ppib, Ppid, Ppie, Ppig, Ppil1, Ppil2, Ppil3, Ppil4, Ppil6, Ppip5k2, Ppm1a,
Ppm1b, Ppm1d, Ppm1e, Ppm1f, Ppm1g, Ppm1h, Ppm1k, Ppm1l, Ppm1n, Ppme1, Ppox, Ppp1ca, Ppp1cb, Ppp1r11, Ppp1r12b, Ppp1r12c, Ppp1r13b, Ppp1r14b, Ppp1r14c, Ppp1r15a, Ppp1r15b, Ppp1r16b, Ppp1r17, Ppp1r18, Ppp1r1b,
Ppp1r21, Ppp1r26, Ppp1r27, Ppp1r37, Ppp1r3c, Ppp1r3d, Ppp1r3e, Ppp1r3f, Ppp1r42, Ppp1r7, Ppp1r8, Ppp1r9a, Ppp1r9b, Ppp2ca, Ppp2cb, Ppp2r1a, Ppp2r1b, Ppp2r2a, Ppp2r2b, Ppp2r2c, Ppp2r2d, Ppp2r3a, Ppp2r3d, Ppp2r5a, Ppp2r5b,
Ppp2r5c, Ppp2r5d, Ppp2r5e, Ppp3ca, Ppp3cc, Ppp3r1, Ppp4c, Ppp4r1, Ppp4r2, Ppp4r3a, Ppp4r3b, Ppp4r4, Ppp5c, Ppp6r1, Ppp6r3, Pprc1, Ppt1, Pptc7, Ppwd1, Pqbp1, Pradc1, Praf2, Prag1, Prc1, Prcc,
Prcp, Prdm1, Prdm10, Prdm13, Prdm15, Prdm16, Prdm4, Prdm9, Prdx1, Prdx2, Prdx3, Prdx5, Prdx6, Preb, Prelid2, Prelid3b, Prep, Prepl, Prex1, Prickle1, Prickle2, Prim1, Prim2, Prima1, Primpol,
Prkab1, Prkab2, Prkaca, Prkacb, Prkag1, Prkag2, Prkag3, Prkar1a, Prkar1b, Prkar2a, Prkar2b, Prkcb, Prkcd, Prkce, Prkcg, Prkci, Prkcq, Prkcsh, Prkcz, Prkd1, Prkd2, Prkdc, Prkg1, Prkg2, Prkn,
Prkra, Prkrip1, Prkx, Prlhr, Prmt2, Prmt3, Prmt5, Prmt6, Prmt7, Prmt8, Prmt9, Prnd, Prob1, Prodh, Prokr1, Prom1, Prorp, Prorsd1, Proser1, Proser2, Proser3, Prox1, Proz, Prpf18, Prpf19,
Prpf3, Prpf31, Prpf38a, Prpf38b, Prpf39, Prpf4, Prpf40b, Prpf6, Prpf8, Prph, Prps2, Prpsap1, Prpsap2, Prr11, Prr13, Prr14, Prr14l, Prr15l, Prr18, Prr23a2, Prr29, Prr3, Prr33, Prr36, Prr5,
Prr5l, Prr7, Prrc1, Prrc2b, Prrc2c, Prrg1, Prrg3, Prrg4, Prrt1, Prrt2, Prrt3, Prss23, Prss27, Prss28, Prss33, Prss36, Prtn3, Prune1, Prune2, Prxl2a, Prxl2b, Prxl2c, Psap, Psapl1, Psat1,
Psd3, Psen1, Psen2, Psenen, Psip1, Pskh1, Psma1, Psma4, Psma6, Psmb1, Psmb11, Psmb2, Psmb3, Psmb7, Psmc2, Psmc3ip, Psmc4, Psmc5, Psmc6, Psmd1, Psmd10, Psmd11, Psmd12, Psmd13, Psmd14,
Psmd2, Psmd3, Psmd4, Psmd5, Psmd6, Psmd7, Psmd8, Psme2, Psme3, Psme3ip1, Psme4, Psmf1, Psmg1, Psmg2, Psmg3, Psmg4, Pspc1, Psph, Pstpip1, Pstpip2, Ptbp1, Ptbp2, Ptcd2, Ptch1, Ptdss2
